Organism: Homo sapiens
Source: UniBind robust binding sites (part 3 of 12)
Method: ChIP-seq peaks with a well-placed motif match, within 1000 bases of a transcription start site; from most of the collection's experiments

Genes with a site, most supported first, continued:
LETM1, POLN, HAUS3, ENSG00000290263, MXD4, CRMP1, MRFAP1L2, LINC02482, ENSG00000289201, SEPSECS, ENSG00000281501, ANAPC4, RELL1, RFC1, LIMCH1, TMEM33, ENSG00000249771, GNPDA2, DANCR, MIR4449, SNORA26, STBD1, ENSG00000289515, CCNG2, THAP9,
THAP9-AS1, HSD17B11, BMPR1B, ENSG00000249599, CENPE, CXXC4, PPA2, PAPSS1, CYP2U1-AS1, HADH, ENSG00000288913, TIFA, ANK2, UGT8, PRDM5, HSPA4L, LOC101927259, PCDH10, NR3C2, LRBA, MND1, CTSO, ETFDH, PALLD, CBR4,
ENSG00000251445, GALNTL6, HAND2, DCTD, TERT, ENSG00000188002, SDHAP3, LOC100419318, MYO10, DNAJC21, MRPS30-DT, SREK1IP1, CWC27, CCDC125, HEXB, ZBED3, ZBED3-AS1, PDE8B, WDR41, TENT2, CETN3, CETN3-AS1, NR2F1, ERAP1, APC,
FEM1C, DTWD2, LOX, HINT1, CDC42SE2, FNIP1, ENSG00000273217, ENSG00000279584, AFF4, AFF4-DT, ENSG00000279691, SEC24A, C5orf24, MACROH2A1, AC026691.1, SPOCK1, NRG2, CYSTM1, ANKHD1-DT, ANKHD1, MIR6831, TMCO6, HARS2, HARS1, PRELID2,
GRPEL2, ENSG00000285736, DCTN4, ENSG00000289970, WWC1, ENSG00000254192, UBTD2, ERGIC1, ATP6V0E1, SFXN1, TMED9, RMND5B, ZNF354B, RUFY1, HMGB3P22, TBC1D9B, MGAT1, ENSG00000280161, TRIM41, TRIM52, ENSG00000248275, LINC01600, LINC02521, PRP4K, AL138831.1,
AL136309.4, TMEM14B, TMEM14B-DT, ENSG00000272162, JARID2, H2BC8, H2AC8, H3C9P, ENSG00000287966, PRRC2A, ENSG00000289375, GPANK1, CSNK2B, C2, EHMT2, LEMD2, ZNF76, PPARD, MAPK14, PPIL1, KIF6, FRS3, PRICKLE4, ENSG00000124593, USP49,
CCND3, TRERF1, CUL9, ABCC10, AL136131.3, TMEM63B, MRPL14, CDC5L, EFHC1, TRAM2, TRAM2-AS1, TMEM14A, AL034374.1, LRRC1-DT, LRRC1, DST, ZNF451, BAG2, ENSG00000226803, B3GAT2, HMGN3-AS1, ORC3, RARS2, PNRC1, MANEA,
MANEA-DT, ASCC3, ENSG00000260000, LIN28B-AS1, ENSG00000290011, MTRES1, AFG1L, SMPD2, PPIL6, DSE, DCBLD1, MTCL3, ENSG00000255330, EYA4, HBS1L, LOC124901405, ABRACL, HIVEP2, PLAGL1, SF3B5, ENSG00000289851, KATNA1, ZDHHC14, AL117344.2, PACRG,
PRKN, MPC1, ENSG00000261420, RPS6KA2, CEP43, Z94721.1, AL354892.2, FAM120B, ELFN1, CHST12, BRAT1, TTYH3, RNF216P1, RBAK, RBAK-RBAKDN, WIPI2, USP42, ENSG00000290835, MIOS, ENSG00000272894, COXFA4, AC007029.1, ITGB8, SP4, ENSG00000290069,
CYCS, SCRN1, ENSG00000227014, GGCT, LSM5, RP9P, BBS9, ENSG00000228015, TBX20, ENSG00000289335, ANLN, ENSG00000259826, CDK13, PSMA2, MRPL32, ENSG00000256646, UPP1, ENSG00000280890, MRPS17, NIPSNAP2, CCT6A, PSPH, TPST1, ENSG00000289015, SBDS,
FZD9, ENSG00000277072, ENSG00000289346, ENSG00000290833, LINC03009, RSBN1L, APTR, PHTF2, TMEM60, MAGI2-AS3, SEMA3A, DMTF1, DMTF1-AS1, STEAP1, ANKIB1, KRIT1, ENSG00000285953, ENSG00000289027, CDK6-AS1, SDHAF3, TMEM130, COPS6, AP4M1, PMS2P1, ENSG00000272752,
ENSG00000290682, SRRT, LOC128031837, ENSG00000288640, SMIM30, ENSG00000289630, MET, ST7-OT4, TSPAN12, CHCHD3, RNU6-92P, CYREN, AC083862.3, IFT56, AGK, AGK-DT, SSBP1, WEE2-AS1, ENSG00000289052, KCNH2, KMT2C, DNAJB6, PRAG1, PPP1R3B, ENSG00000248538,
ENSG00000269954, LONRF1, DLC1, PCM1, INTS10, ATP6V1B2, NEFM, EBF2, CLU, EXTL3, INTS9, HMBOX1, LOC107986935, PPP2CB, SNORD13, AC124067.1, PLPBP, ADGRA2, NSD3, AC087623.2, ANK1, POLB, THAP1, ENSG00000286837, RNF170,
HOOK3, MIR4469, SPIDR, PCMTD1, ENSG00000228801, FAM110B, AC105150.1, TOX, PDE7A, ENSG00000272192, GDAP1, MRPS28, FABP5, ENSG00000254027, WWP1, ENSG00000253553, TMEM64, C8orf88, RBM12B, RBM12B-DT, RBM12B-AS1, MTDH, AP002982.2, COX6C, AC105328.1,
RNF19A, NCALD, ENSG00000246263, DSCC1, HAS2-AS1, CHRAC1, PTK2, PTP4A3, ASTILCS, AC134682.1, TOP1MT, SCRIB, CYC1, HGH1, HSF1, BOP1, ARHGAP39, ZNF7, KANK1, BRD10, MIR4665, RPS6, ACER2, AL391834.3, FOCAD,
TUSC1, ANKRD18B, GALT, ENSG00000258728, ATOSB, ARHGEF39, RNF38, ZBTB5, FXN, ENSG00000285130, TJP2, GCNT1, PRUNE2, TLE1, TLE1-DT, ENSG00000287750, SEMA4D, ENSG00000285907, GADD45G, ENSG00000289123, FAM120A, FAM120AOS, ENSG00000289031, ENSG00000158169, AL133477.2,
PRXL2C, TDRD7, AL512590.3, MSANTD3, ZNF462, DNAJC25, DNAJC25-GNG10, LRRC37A5P, PTBP3, TRIM32, ASTN2, DENND1A, NEK6, MVB12B, TTC16, PTRH1, ST6GALNAC6, ST6GALNAC6-1, NAIF1, MIR3154, PKN3, C9orf78, USP20, FUBP3, PRRC2B,
ENSG00000273249, WDR5, RXRA, TRAF2, MIR4479, FBXW5, C8G, WWC3, MSL3, ENSG00000282840, SYAP1, SH3KBP1, RPS6KA3, SMS, KLHL15, PDK3, LINC03053, MED14, ENSG00000234636, NDUFB11, RBM10, PQBP1, TIMM17B, SYP, CLCN5,
CCNB3, NALF2, TAF1, ERCC6L, ENSG00000277922, ARMCX6, ENSG00000289923, DANT2, WDR44, SLC25A5, SLC25A5-AS1, THOC2, OCRL, RAP2C, PABIR3, PABIR2, HTATSF1, ATP11C, NAA10, HCFC1, LAGE3, NOC2L, C1orf159, AURKAIP1, FAAP20,
PHF13, ENSG00000237436, ERRFI1, ENSG00000238290, RERE, CTNNBIP1, AGTRAP, PLOD1, MIIP, PRDM2, KAZN, EFHD2, LOC124903852, SPEN, SPEN-AS1, CPLANE2, CROCC, AL049569.1, CAPZB, ENSG00000158747, DDOST, ECE1, ELOA, PITHD1, ELOA-AS1,
RHCE, MACO1, NUDC, MAP3K6, AL445490.1, SNORA73A, OPRD1, PUM1, NKAIN1, AL354919.2, ZBTB8A, AGO3, AL139286.2, ADPRS, MRPS15, AL596257.1, GRIK3, LITATS1, ZC3H12A, POU3F1, MIR3659HG, PPT1, RLF, SMAP2, ENSG00000204060,
UROD, HECTD3, MMACHC, CCDC163, GPBP1L1, RAD54L, ATPAF1, RPL21P25, ELAVL4, NRDC, TXNDC12, ZFYVE9, SSBP3, PARS2, USP24, DAB1, CACHD1, AK4, LEPR, PDE4B, SLC35D1, DEPDC1, DEPDC1-AS1, ST6GALNAC3, TTLL7,
LPAR3, SYDE2, C1orf52, DDAH1, AC092807.3, SELENOF, KYAT3, RBMXL1, LINC02609, ENSG00000225446, TGFBR3, DR1, ENSG00000223745, DPYD, PRMT6, EEIG2, SLC6A17-AS1, LAMTOR5, LAMTOR5-AS1, MOV10, MAN1A2, NBPF8, BCL9, VPS45, ENSG00000285184,
SETDB1, PIP5K1A, PSMD4, SNX27, CHTOP, ENSG00000271853, AL162258.2, INTS3, GATAD2B, LOC101928059, DENND4B, ENSG00000289935, JTB, JTB-DT, AL451085.1, SLC50A1, THBS3, MTX1, GBA1, RUSC1, RUSC1-AS1, AL353807.2, DAP3, YY1AP1, ENSG00000203761,
ARHGEF2-AS2, PMF1, PMF1-BGLAP, METTL25B, ISG20L2, ETV3, IFI16, ENSG00000289141, AL592295.4, AL831711.1, OLFML2B, UAP1, ENSG00000259788, ALDH9A1, ENSG00000215838, FAM78B, CREG1, DARS2, CENPL, RABGAP1L-DT, ABL2, FAM163A, LINC01686, COLGALT2, DDX59,
TNNT2, UBE2T, PLEKHA6, BATF3, VASH2, AL513314.1, TLR5, DNAH14, EPHX1, OBSCN-AS1, PGBD5, LOC124904544, NTPCR, SNORA14B, MIR4428, CHRM3, FMN2, OPN3, CHML, AL133390.1, ADSS2, ENSG00000289882, SFMBT2, CELF2, CAMK1D,
MCM10, NMT2, ANKRD26, NRP1, PARD3, ENSG00000226386, CCNY, ENSG00000271335, ZNF37BP, ZNF487, ZNF32, ZNF22-AS1, ZNF22, ZFAND4, ZNF488, UBE2D1, BICC1, ANK3, KIFBP, VPS26A, FAM241B, SAR1A, AP3M1, TSPAN14, MIR346,
ENSG00000289512, PDLIM1, HOGA1, ENSG00000249967, PI4K2A, HPS1, HPS1-AS1, ENSG00000289758, DNMBP, FBXL15, SLC68A1, INA, PCGF6, ENSG00000289744, LOC102724351, SLK, GSTO2, MIR4482, ITPRIP, ENSG00000233547, BAG3, NSMCE4A, PLEKHA1, FAM24B, C10orf88B,
ABRAXAS2, AL731577.2, ENSG00000289280, FANK1, ENSG00000226900, AL592071.1, PHRF1, AP006621.1, CD151, KRTAP5-5, OSBPL5, SMPD1, TAF10, TUB, LMO1, DENND2B, TMEM9B, ENSG00000254860, TMEM41B, SBF2-AS1, RNF141, IRAG1-AS1, GALNT18, AC124276.1, BTBD10,
ENSG00000256206, NCR3LG1, AC124798.2, HIPK3, CAT, CD44, CD44-DT, NUP160, MED19, TMX2, TMX2-CTNND1, VWCE, MYRF, FADS3, TUT1, ENSG00000255508, NAA40, PLCB3, AP005273.2, NRXN2, CDC42BPG, CDCA5, ZFPL1, ENSG00000278952, SYVN1,
POLA2, ENSG00000285816, AP000944.6, LOC105369344, LTBP3, ZNRD2, ENSG00000260233, FIBP, EIF1AD, KLC2, LOC124902694, B4GAT1, B4GAT1-DT, ZDHHC24, ACTN3, CHKA, ENSG00000255236, CCND1, LTO1, FAM86C1P, ENSG00000291186, PDE2A-AS1, ENSG00000285693, LIPT2, LIPT2-AS1,
SPCS2, XRRA1, AQP11, RSF1, AAMDC, PCF11, DLG2, MRE11, ANKRD49, BIRC2, ENSG00000288833, AASDHPPT, KBTBD3, ACAT1, AP002433.1, POGLUT3, FDX1, PCSK7, RNF214, UBE4A, ENSG00000289124, OAF, SORL1, SORL1-AS1, ENSG00000149557,
PUS3, ENSG00000272921, LRP6, BORCS5, LOH12CR2, ENSG00000244573, ATF7IP, ENSG00000290040, MGST1, RECQL, GOLT1B, KCNJ8, CMAS, ETNK1, ETNK1-DT, AC022509.3, MRPS35, ENSG00000256377, AC009511.2, CAPRIN2, DENND5B, AC090630.1, PUS7L, IRAK4, TMEM117,
NELL2, DDN, TUBA1C, ENSG00000258101, C1QL4, PRPF40B, ASIC1, MYG1, MYG1-AS1, SP1, ATP5MC2, CALCOCO1, HOXC4, MIR615, COPZ1, DNAJC14, TMEM198B, PAN2, ZBTB39, NEMP1, NAB2, SHMT2, AC137834.2, INHBE, ARHGAP9,
MARS1, LOC128125814, B4GALNT1, OS9, TSFM, GIHCG, SLC16A7, DPY19L2, TBC1D30, LEMD3, LOC124902953, HMGA2, TMBIM4, ENSG00000228144, YEATS4, ENSG00000139323, POC1B-GALNT4, VEZT, FGD6, SNRPF, SNRPF-DT, NFYB, TMEM263-DT, SART3, ISCU,
PLBD2, TBX3, MED13L, WSB2, BICDL1, PXN, TRIAP1, GATC, KDM2B, CFAP251, VPS37B, ABCB9, CDK2AP1, RILPL2, MMP17, PGAM5, ZNF891, ZNF10, ENSG00000256825, PSPC1, IFT88, LOC105370103, SAP18, LOC124900339, ENSG00000230641,
MTIF3, ENSG00000289827, POMP, ENSG00000289569, KBTBD6, KBTBD6-DT, MTRF1, LRCH1, TRIM13, MIR3613, ENSG00000275559, ENSG00000276089, RPS4XP16, KLF12, LMO7, DNAJC3, DNAJC3-DT, AL442067.3, RAP2A, PCCA, ENSG00000274605, TMTC4, ENSG00000289594, ADPRHL1, NDRG2,
TOX4, RAB2B, PABPN1, DHRS4L1, CARMIL3, NFATC4, HEATR5A, HEATR5A-DT, RNU6-7, AL161665.2, NPAS3, SRP54, ENSG00000258704, GEMIN2, PNN-AS1, KLHDC2, RN7SL2, AL627171.1, ENSG00000282885, VCPKMT, ENSG00000258537, PSMC6, DDHD1, DDHD1-DT, ACTR10,
PSMA3, AL049874.3, SLC39A9, ERH, AC004825.2, ENSG00000258813, BBOF1, ENTPD5, DLST, TGFB3, AF111169.2, AC007375.3, SPTLC2, NRXN3, DDX24, IFI27L1, SYNE3-AS1, ENSG00000258793, LINC02299, CCDC85C, WDR25, AL118558.3, ENSG00000289482, EIF5, ENSG00000291313,
ATP5MJ, KIF26A, ENSG00000289840, INF2, AKT1, BTBD6, APBA2, KLF13, LPCAT4, ENSG00000288808, SPRED1, RASGRP1, CHST14, C15orf62, OIP5-AS1, STARD9, TMEM62, SHF, SLC28A2-AS1, AC051619.11, GATM, AC025580.3, AFG2B, SEMA6D, SLC27A2,
AP4E1, ENSG00000273674, TMOD2, AC026770.1, RSL24D1, PIGB, PIGBOS1, RFX7, SLTM, C2CD4A, HERC1, SNX1, RPLP1, ADPGK, ADPGK-AS1, AC100835.1, CSK, ETFA, HMG20A, PEAK1, SKIC8, AC090607.5, PSMA4, MORF4L1, FAH,
TLNRD1, MEX3B, MIR7706, MFGE8, ZNF710, IDH2, ENSG00000259685, MAN2A2, HDDC3, MIR1469, IGF1R, LINS1, SELENOS, TARS3, NPRL3, DECR2, CIAO3, AC120498.9, MAPK8IP3, NDUFB10, PKD1, MIR3180-5, AC108134.2, AC025283.2, GLIS2,
CORO7-PAM16, CORO7, EEF2KMT, CARHSP1-DT, USP7, NUBP1, ENSG00000289073, CLEC16A, MRTFB, ENSG00000260352, ITPRIPL2, ENSG00000261427, CCP110, REXO5, ERI2, RRN3P1, NSMCE1, NSMCE1-DT, AC145285.3, ENSG00000205534, KCTD13, ENSG00000247735, TMEM219, DOC2A, ZNF785,
AC093249.2, VKORC1, ENSG00000255439, VPS35, ORC6, LONP2, BRD7, AC007493.2, GNAO1-DT, GNAO1, MIR3935, CPNE2, ENSG00000260148, ARL2BP, MMP15, SLC38A7, TK2, CKLF, CKLF-CMTM1, DYNC1LI2, DYNC1LI2-DT, CES2, CBFB, NUTF2, DUS2,
DDX28, AC126773.6, NIP7, COG8, ST3GAL2, VAC14, IST1, ZFHX3, GLG1, WDR59, ENSG00000291051, AC025287.2, ADAT1, ENSG00000287194, KARS1, ENSG00000166848, GCSH, ENSG00000260643, ENSG00000284512, GAN, HSBP1, CDH13-AS2, ENSG00000288849, ZCCHC14-DT, ZC3H18,
ENSG00000289151, CTU2, ACSF3, ZNF778, CHMP1A, SPATA33, ZNF276, VPS53, INPP5K, PITPNA-AS1, RPA1, SMYD4, MIR212, MIR132, LOC101927839, SMG6, SRR, METTL16, PAFAH1B1, P2RX5, P2RX5-TAX1BP3, ZZEF1, CYB5D2, SPAG7, BACC1,
DLG4, PLSCR3, ZBTB4, ENSG00000181222, CHD3, CNTROB, TRAPPC1, ENSG00000288993, VAMP2, ENSG00000263620, SNORD118, NDEL1, HS3ST3B1, PMP22, LOC124903931, TRIM16, RAI1, SACK1G, MAPK7, ULK2, ENSG00000289453, AC068418.1, WSB1, MIR4522, AC015917.2,
NEK8, AC104564.4, EFCAB5, ENSG00000290928, RAB11FIP4, MIR193A, AC003101.2, CCT6B, ZNF830, GGNBP2, RPL23, SNORA21, LASP1, PNMT, MSL1, ENSG00000287644, TOP2A, ENSG00000278954, EIF1, CNP, VAT1, ETV4, GPATCH8, HEXIM1, AC142472.1,
ENSG00000262879, SCRN2, DLX4, AC009720.1, HLF, COIL, SCPEP1, MTMR4, TUBD1, RPS6KB1, APPBP2, ENSG00000259349, MRC2, ACE, LIMD2, ENSG00000279369, RGS9, SOX9-AS1, SOX9, COG1, TTYH2, MGC16275, NHERF1, ENSG00000266036, MIR3615,
FDXR, KCTD2, ARMC7, SMIM5, MRPL38, UBALD2, RHBDF2, TMC6, AC100791.3, SLC26A11, SGSH, RNF213, CEP131, DUS1L, MIR6787, AC132872.1, LINC01970, METRNL, THOC1, ENSG00000263884, AP001178.1, RALBP1, MPPE1, AP001269.4, IMPA2,
SPIRE1, CEP76, SLC35D4, NPC1, TTC39C, TTC39C-AS1, IMPACT, AC018697.1, ZNF521, AC009831.1, AC104985.1, FHOD3, TPGS2, KIAA1328, CELF4, LOC124904288, LINC01902, ACAA2, SCARNA17, ENSG00000252139, ENSG00000267322, MBD1, MRO, ELAC1, ENSG00000267699,
NEDD4L, LMAN1, PHLPP1, KDSR, KDSR-DT, TMX3, SLC66A2, HSBP1L1, TPGS1, ENSG00000266933, RNF126, AC004156.1, POLR2E, GPX4, STK11, GAMT, ADAT3, SCAMP4, CSNK1G2, DOT1L, AC005258.2, THOP1, EEF2, SIRT6, CHAF1A,
DPP9, UHRF1, ALKBH7, TRAPPC5, ZNF559, ZNF559-ZNF177, ANGPTL6, ICAM4-AS1, ICAM5, ICAM3, DNM2, MIR638, CARM1, KANK2, SYCE2, MIR5695, STX10, YJU2B, MRI1, BRME1, CC2D1A, RFX1, AC022098.4, MISP3, MIR1199,
ENSG00000141858, ADGRE5, TPM4, EPS15L1, ENSG00000289330, ANO8, SLC27A1, MAP1S, MAST3, JUND, MIR3188, GDF1, CERS1, TMEM161A, ATP13A1, UQCRFS1, UQCRFS1-DT, LRP3, CHST8, AC010504.1, WTIP, GRAMD1A, ENSG00000269303, IGFLR1, APLP1,
WDR62, THAP8, AC092295.1, ZNF260, ZNF850, ZNF850-DT, ZNF527, ZNF571, DPF1, ACTN4, SIRT2, NFKBIB, ENSG00000288919, PLEKHG2, AKT2, SERTAD3-AS1, COQ8B, EGLN2, ARHGEF1, ZNF284, ENSG00000267173, ZNF285, PPP5C, CYTH2, LOC105372430,
RUVBL2, LIN7B, SCAF1, BCL2L12, IRF3, ENSG00000267905, ZNF480, AC010320.3, SYT5, ZSCAN5A, ZNF256, ZNF324, RN7SL525P, ENSG00000289136, KIDINS220, HPCAL1, RDH14, HS1BP3, FAM228B, ADCY3, DTNB, ASXL2, GAREM2, CGREF1, PPP1CB,
LOC100505774, YPEL5, ENSG00000271443, AC010883.3, SIX3, SIX3-AS1, AC093833.1, AC009236.2, PIGF, ENSG00000289065, CCDC85A, AHSA2P, OTX1, ENSG00000226756, LINC01829, ETAA1, AAK1, ANXA4, GMCL1, LINC01816, AC022201.2, TIMCC, ADD2, VAX2, CTNNA2,
LRRTM1, TCF7L1, TGOLN2, ENSG00000290110, ENSG00000232504, IMMT, AC009309.1, ZNF2, ENSG00000289685, ACTR1B, LOC124900516, ENSG00000226856, EN1, STEAP3, GLI2, PTPN18, PLEKHB2, UBXN4, ENSG00000273537, ENSG00000277444, EPC2, MMADHC, MMADHC-DT, FIGN, GRB14,
AC019197.1, B3GALT1, AC073050.1, DLX2, DLX2-DT, GPR155, ENSG00000226853, WIPF1, HOXD13, HNRNPA3, AC079305.3, MIR4444-1, IFT70A, GULP1, AC006460.2, NAB1, TYW5, MAIP1, BZW1, BZW1-AS1, CLK1, ORC2, ENSG00000183308, CASP8, ADAM23,
CCNYL1, IDH1, IDH1-AS1, CT75, WDFY1, ENSG00000286239, DOCK10, IRS1, AC010735.2, TRIP12, FBXO36, CAB39, EIF4E2, TIGD1, MIR5001, GIGYF2, HJURP, ILKAP, HES6, ASB1, AC016999.1, RNPEPL1, LINC03100, ENSG00000291147, TRIB3,
CSNK2A1, FKBP1A, ENSG00000274322, MIR6869, ZNF343, ENSG00000256566, GPCPD1, SHLD1, PLCB4, SNAP25-AS1, TASP1, DSTN, DZANK1, POLR3F, SEC23B, SMIM26, ENSG00000284776, ENSG00000234832, ABHD12, ENSG00000289875, ID1, MIR3193, AL034550.1, E2F1, EDEM2,
ENSG00000235214, EIF6, MROH8, RPN2, BLCAP, ACTR5, ZHX3, LINC01260, ELMO2, PEDS1, PEDS1-UBE2V1, AL161937.1, PTPN1, RIPOR3-AS1, PARD6B, DPM1, MOCS3, ZFP64, TCFL5, EEF1A2, ZNF512B, LKAAEAR1, C21orf91, CHODL, MRPL39,
CCT8, SLC5A3, MRPS6, ENSG00000272657, MORC3, AP000692.2, GET1, AGPAT3, SUMO3, ADARB1, ENSG00000288842, PCNT, PRMT2, BCL2L13, ESS2, CLTCL1, ENSG00000287146, DGCR8, SDF2L1, ENSG00000284630, YPEL1, AP000553.9, GNAZ, GUSBP11, ENSG00000290440,
SLC2A11, AP000350.5, MIATNB, NF2, MTFP1, TOM1, AL008635.1, APOL2, EIF3D, MPST, KCTD17, RAC2, MAFF, JOSD1, RPS19BP1, ENSG00000289841, DESI1, XRCC6, CCDC134, SREBF2, ENSG00000182057, ARFGAP3, SULT4A1, PPARA, DENND6B,
PPP6R2, RAD18, BRPF1, JAGN1, ENSG00000289763, SEC13, RPL32, XPC, LSM3, NR2C2, FGD5-AS1, CAPN7, COL6A4P1, RAB5A, EFHB, ENSG00000223791, GPD1L, GLB1, TMPPE, PDCD6IP, PDCD6IP-DT, GOLGA4, EXOG, SCN5A, TRAK1,
NKTR, CCDC13, ABHD5, ZNF445, ZNF852, TMEM42, MIR564, EXOSC7, ZDHHC3, LZTFL1, AC099782.2, NME6, ENSG00000289043, TREX1, IP6K2, NDUFAF3, MON1A, SEMA3B, TEX264, LOC124906237, GRM2, TWF2-DT, TWF2, BAP1, PHF7,
SPCS1, GLT8D1, TKT, ACTR8, WNT5A, TAFA4, EOGT, ENSG00000244513, UBA3, PPP4R2, ROBO1, CGGBP1, TOMM70, LNP1, GTPBP8, AC074044.1, USF3, GRAMD1C, COX17, PARP9, DTX3L, ZNF148, ENSG00000289324, CHST13, CHCHD6,
ASTE1, NEK11, DNAJC13, TMEM108, PIK3CB, MRPS22, ENSG00000249540, LRRC78P, ATP1B3, TRPC1, AC072028.1, PAQR9, PAQR9-AS1, ENSG00000244265, RAP2B, AC117394.2, ENSG00000289885, LEKR1, LINC00881, IQCJ-SCHIP1, IFT80, SMC4, PDCD10, LRRC34, LRRIQ4,
NDUFB5, MRPL47, ENSG00000288698, AC112907.1, LPP, LPP-AS2, P3H2, P3H2-AS1, LINC02026, ENSG00000214145, ENSG00000231770, TMEM44, ENSG00000229334, LSG1, XXYLT1, LOC124909475, ACAP2, LRCH3, MYL5, CTBP1, CTBP1-DT, NSD2, SLC75A1, EVC, ENSG00000289414,
JAKMIP1-DT, MRFAP1L1, GRPEL1, ACOX3, LIAS, RPL9, UGDH, UGDH-AS1, N4BP2, DCUN1D4, USP46, USP46-DT, REST, NOA1, CENPC, PARM1-AS1, SCARB2, FAM47E, CNOT6L, ENSG00000289379, FRAS1, PAQR3, ENSG00000249307, ANTXR2, ENSG00000284516,
HPSE, C4orf36, AFF1, KLHL8, HERC5, DNAJB14, SLC9B1, PDE5A, SLC7A11, CLGN, ELMOD2, TBC1D9, ENSG00000273472, ARHGAP10, DCLK2, SH3D19, GATB, PDGFC, ENSG00000250622, FNIP2, NEIL3, WWC2, WWC2-AS2, CDKN2AIP, STOX2,
ACSL1, LPCAT1, OTULIN, OTULIN-DT, ZNF622, ENSG00000289112, SUB1, ENSG00000290548, SPEF2, SKP2, LMBRD2, NIPBL-DT, NIPBL, LIFR, LIFR-AS1, MIR3650, PRKAA1, ENSG00000288911, ENSG00000248668, RIMOC1, FBXO4, TMEM267, AC114956.3, PAIP1, EMB,
PLPP1, MAP3K1, GPBP1, ENSG00000289152, PDE4D-AS1, ERCC8, NDUFAF2, IPO11, ENSG00000248884, MCCC2, TNPO1, NSA2, GFM2, IQGAP2, AGGF1, ENSG00000285000, ARSB, FAM151B, FAM151B-DT, MSH3, DHFR, ATG10, AC009126.1, EFNA5, MAN2A1,
KCNN2, SEMA6A, SEMA6A-AS2, HSD17B4, ENSG00000197536, ENSG00000283782, IRF1, XTBD1, TXNDC15, PITX1-AS1, SIL1, SPATA24, CXXC5, PCDHGC3, SH3RF2, GRXCR2, PCYOX1L, ENSG00000253618, SYNPO, ANXA6, AC008641.1, ENSG00000253978, PANK3, SPDL1, FGF18,
FBXW11, ENSG00000288799, LOC105377730, NSG2, CPLX2, ARL10, CDHR2, ZNF346, FAM193B, ENSG00000272459, RASGEF1C, LINC00847, HEIH, AC008443.4, AC008443.9, ECI2, FARS2, LYRM4, GFOD1, ENSG00000237786, RANBP9, ENSG00000285639, JARID2-AS1, E2F3, AL512380.2,
H4C2, LOC101928743, H2AC11, C6orf136, PPP1R18, APOM, BAG6, SNORD48, LINC03219, ENSG00000289559, DAXX, SMIM29, SMIM29-AS1, BLTP3A, ZFAND3, ZFAND3-DT, LRFN2, TFEB, RRP36, AARS2, ENSG00000231441, BEND6, MYO6, RIPPLY2, UBE2J1,
MMS22L, MIR2113HG, FAXC, POPDC3, RTN4IP1, QRSL1, OSTM1, FYN, ASF1A, MCM9, AL137009.1, PKIB, TRMT11, EPB41L2, TBPL1, SGK1, TNFAIP3, ENSG00000237499, HECA, FUCA2, SHPRH, RAET1K, ULBP3, CNKSR3, ENSG00000288520,
LOC101928868, SYNJ2, ACAT2, SOD2-OT1, TCP1, MAP3K4, MAP3K4-AS1, WDR27, C6orf120, ENSG00000285733, ERMARD, DYNLT2, ADAP1, IQCE, KDELR2, GLCCI1, TWIST1, AC003986.3, RAPGEF5, IL6, MALSU1, HOXA5, FKBP14, MINDY4, DPY19L1,
H2AZ2, LINC03211, DDC-AS1, VOPP1, CHCHD2, ENSG00000282381, AUTS2, AC211476.2, LIMK1, MAGI2, ELAPOR2, RUNDC3B, FZD1, SGCE, PEG10, MBLAC1, AC073842.2, LAMTOR4, ENSG00000288976, STAG3, GPC2, FIS1, RELN, PRKAR2B, HBP1,
ST7-AS1, ENSG00000273596, ENSG00000288635, SND1, ENSG00000240790, CCDC136, SMKR1, LOC101928782, KIAA1549, ZC3HAV1, TBXAS1, HIPK2, KDM7A, KDM7A-DT, ZNF282, ZNF767P, CLN8, CLN8-AS1, KBTBD11-OT1, MCPH1, MCPH1-DT, GS1-24F4.2, XKR5, MSRA, ENSG00000260093,
AC034111.2, NEIL2, TUSC3, PPP3CC, LOC105379321, RHOBTB2, RHOBTB2-AS1, AC107373.3, KCTD9, CDCA2, PPP2R2A, PNMA2, PBK, LOC100130612, DUSP4, ENSG00000285601, PURG, WRN, TTI2, DUSP26, FGFR1, IKBKB, IKBKB-DT, HGSNAT, CEBPD,
TGS1, TMEM68, BPNT2, YTHDF3, ENSG00000270673, MSC-AS1, MSC, RDH10-AS1, TMEM70, JPH1, LOC124902076, MIR5708, ZNF704, PAG1, ZFAND1, WWP1-AS1, MMP16, LOC124906712, OTUD6B, OTUD6B-AS1, CIBAR1-DT, MATN2, OSR2, YWHAZ, RRM2B,
ENSG00000253633, ATP6V1C1, AP003550.1, RIMS2, ENSG00000253582, ENSG00000248050, TRPS1, RAD21, RAD21-AS1, MIR3610, AC016405.2, NTAQ1, FER1L6-AS1, TMEM65, ENSG00000253438, NDRG1, TRAPPC9, MROH5, LOC124902031, GLI4, ADCK5, VPS28, TONSL, RPL8, MIR6850,
AK3, AL353151.2, CD274, LURAP1L-AS1, BNC2, CNTLN, PLIN2, FOCAD-AS1, AL353732.1, CDKN2A, IFT74, IFT74-AS1, NDUFB6, DCAF12, RPP25L, SHB, ENSG00000255872, SMC5, ENSG00000268364, KLF9, RORB, VPS13A, VPS13A-AS1, GNAQ, FRMD3,
NFIL3, ROR2, HABP4, XPA, ANP32B, CORO2A, GALNT12, LOC124902229, TMEFF1, SMC2, FSD1L, ELP1, ABITRAM, ALAD, MEGF9, DAB2IP, TTLL11, DPM2, GLE1, LRRC8A, KYAT1, SH3GLB2, PTPA, AL161785.2, IER5L,
LOC124900275, NCS1, POMT1, RAPGEF1, AK8, SPACA9, FAM163B, DIPK1B, BX255925.1, BX255925.4, NRARP, EHMT1, ARRDC1-AS1, CACNA1B, PRPS2, TCEANC, CLTRN, ENSG00000285602, CA5BP1, MBTPS2, ZFX, ZFX-AS1, PRRG1, ENSG00000250349, WDR13,
WAS, SUV39H1, PIM2, PLP2, TSR2, LAS1L, MSN, YIPF6, ENSG00000289038, EFNB1, CHIC1, MAP2K4P1, PBDC1, STEEP1, NKRF, ENSG00000289864, RNF113A, NDUFA1, ZBTB33, STK26, RAP2C-AS1, MBNL3, RTL8A, SLC9A6, FHL1,
HAUS7, BCAP31, TMEM187, FAM41C, AGRN, DVL1, CCNL2, MIB2, AL691432.2, AL590822.1, TP73, ENSG00000227589, NOL9, TAS1R1, EXOSC10, ENSG00000230337, MAD2L2, NPPA, ENSG00000275915, RNU5E-4P, TNFRSF8, ENSG00000235084, ENSG00000237301, FAM131C, FBXO42,
SZRD1, CROCCP3, SLC66A1, AKR7A2, ALPL, LINC02596, RAP1GAP, USP48, ENSG00000283234, PNRC2, MAN1C1, FAM76A, AL020997.5, PHACTR4, SNHG3, AL360012.1, RNU11, AL009181.1, CCDC28B, IQCC, ENSG00000224066, HPCA, ZNF362, STK40, LSM10,
MANEAL, MYCBP, PPIE, TRIT1, MYCL, ZFP69B, ZFP69, KCNQ4, HIVEP3, PPIH, KIF2C, ENSG00000291138, ORC1, PRPF38A, MAGOH, MAGOH-DT, IFT25, LRRC42, TCEANC2, TMEM59, MIR4781, ATG4C, ENSG00000290094, LEPROT, GADD45A,
LRRC7, CTH, RABGGTB, AK5, PTGFR, CCN1, LINC01140, EPHX4, ENSG00000289483, ENSG00000289544, ABCD3, AC118469.2, SLC44A3-AS1, SLC25A24, AL359258.2, ENSG00000280186, PRPF38B, SORT1, CSF1, AHCYL1, ST7L, CAPZA1, TAFA3, LRIG2, LRIG2-DT,
SYT6, ATP1A1-AS1, IGSF3, PTGFRN, AL157904.1, RNVU1-26, PEX11B, GNRHR2, POLR3GL, ANKRD34A, H3C13, H2AC20, H2BC21, ADAMTSL4, C1orf56, CDC42SE1, ZNF687, ZNF687-AS1, CGN, S100A11, AL358472.4, EFNA1, SSR2, LOC105371729, PPOX,
ENSG00000290115, MPC2, DCAF6, CCDC181, PRRX1, ENSG00000231424, SUCO, CEP350, AL353708.1, RGS16, EDEM3, TPR, ODR4, ZNF281, RNPEP, PTPRVP, ACTG1P25, RABIF, ADORA1, ENSG00000234775, SOX13, AL592146.2, SYT14, TRAF5, NENF,
LOC105372906, AC092803.1, AC092803.4, PTPN14, DISP1, LOC124904522, SUSD4, ENSG00000275406, LOC105373289, ARF1, MRPL55, AL139288.1, RNA5SP18, ENSG00000287450, EGLN1, LYST, RGS7, LOC124904601, ENSG00000289055, SMYD3, ZNF672, KIN, ATP5F1C, PROSER2, PHYH,
STAM, STAM-DT, AL158211.3, ARHGAP21, MASTL, YME1L1, RAB18, LOC124906892, ENSG00000289412, ARHGAP12, EPC1-AS1, ZNF25, ZNF25-DT, ZNF37A, ENSG00000283930, DRGX, IPMK, PHYHIPL, RTKN2, ZNF365, ENSG00000285837, LOC283045, AC067751.1, CTNNA3, CCAR1,
HK1, PALD1, ADAMTS14, SGPL1, ENSG00000289738, PSAP, CHST3, PPP3CB, PPP3CB-AS1, ZSWIM8, NDST2, ENSG00000272916, CAMK2G, ZMIZ1, TMEM254, ENSG00000230091, GRID1, AL844892.2, MINPP1, ENSG00000286445, AL138767.1, PAPSS2, PCGF5, HECTD2, PPP1R3C,
HHEX, EXOC6, HELLS, SORBS1, TCTN3, PIK3AP1, FRAT1, UBTD1, NDUFB8, ENSG00000255339, SFXN3, KAZALD1, FBXW4, AC010789.2, ADRA2A, AL136119.1, FHIP2A, TRUB1, GFRA1, INPP5F, HTRA1, ENSG00000285955, C10orf88, MKI67, FUOM,
RIC8A, SIRT3, PSMD13, PKP3, CTSD, AC068580.1, ENSG00000250644, FAM86GP, FHIP1B, CNGA4, AKIP1, AMPD3, LOC124902629, ENSG00000289919, AC021269.3, FAR1, RRAS2, E2F8, NAV2, DEPDC7, KIAA1549L, COMMD9, TP53I11, PRDM11, AC116021.1,
ATG13, HARBI1, ARFGAP2, CNOT12, AP000781.1, LOC105369329, LRRC10B, MIR4488, FTH1, ENSG00000279491, LINC02733, ASRGL1, AP003306.2, EEF1G, ENSG00000289562, GANAB, UBXN1, BSCL2, TMEM179B, AP001160.3, ZFTA, SPINDOC, MARK2, TRPT1, NUDT22,
VEGFB, AP001453.1, ENSG00000269038, FRMD8, ENSG00000289259, RCE1, GRK2, ANKRD13D, CORO1B, TMEM134, AIP, PPP6R3, GAL, TPCN2, LAMTOR1, CLPB, ARAP1, STARD10, ATG16L2, RELT, FAM168A, RAB6A, AP002770.1, GDPD5, TSKU,
TSKU-AS1, AP003119.3, CLNS1A, KCTD14, FAM181B, TMEM126B, EED, ENSG00000288809, FZD4, FZD4-DT, TMEM135, CHORDC1, ENSG00000280367, PIWIL4-AS1, AMOTL1, CCDC82, JRKL, YAP1, RAB39A, CUL5, AP003307.1, ALG9, USP28, CENATAC, ENSG00000255121,
ENSG00000263873, NECTIN1-AS1, ARHGEF12, TBCEL, AP000926.2, STT3A, KIRREL3-AS3, ETS1, MIR6090, APLP2, CCDC77, TSPAN9, TIGAR, FERRY3, RAD51AP1, PTMS, TPI1, LPCAT3, PEX5, AC018653.1, FAM86FP, AC092745.5, RIMKLB, GABARAPL1, DUSP16,
MIR614, PTPRO, EPS8, LMO3, PYROXD1, C2CD5, ENSG00000250166, SOX5, ENSG00000278969, ITPR2, INTS13, FGFR1OP2, MED21, AC010198.1, FLJ13224, ETFBKMT, SLC2A13, ZCRB1, ENSG00000273015, ARID2, ENSG00000289229, KANSL2, CCNT1, TUBA1B, FAIM2,
SMAGP, AC068987.2, TMDD1, SPRYD3, RARG, ESPL1, HOXC9, HOXC-AS1, GDF11, PYM1, RPS26, AC034102.3, ATP5F1B, SNORD59A, GNS, ENSG00000288591, CPSF6, THAP2, TRHDE, ENSG00000236333, E2F7, SYT1, ALX1, KITLG, LOC105369885,
METAP2, IKBIP, APAF1, ANKS1B, DRAM1, AC079174.1, CRY1, AC078929.1, MIR4496, SSH1, ENSG00000289311, SH2B3, TESC, ENSG00000258285, NRAV, SPPL3, ENSG00000286493, RHOF, AC084018.2, PITPNM2, ATP6V0A2, NCOR2, ENSG00000280354, FBRSL1, ANKLE2,
GOLGA3, FGF9, ENSG00000289860, TNFRSF19, SPATA13, MTMR6, ENSG00000261485, MTUS2, FRY, STARD13, EXOSC8, SUPT20H, LHFPL6, RGCC, VWA8, VWA8-AS1, TSC22D1, LCP1, LRRC63, RCBTB2, AL157813.1, ENSG00000289900, WDFY2, ATP7B, ALG11,
ENSG00000290856, PCDH9, LMO7-AS1, FBXL3, MYCBP2-AS1, SLAIN1, MIR3665, GPC6, AL354811.1, IPO5, STK24, ENSG00000224418, UBAC2, UBAC2-AS1, CLYBL, ZIC2, FGF14, BIVM, BIVM-ERCC5, ARGLU1, ENSG00000272274, COL4A2, COL4A1, ANKRD10, ENSG00000274922,
ATP11A, MCF2L, PCID2, RASA3, TMEM253, SLC7A8, PPP1R3E, ZFHX2, TM9SF1, ENSG00000288820, LINC01551, G2E3, ARHGAP5, ENSG00000258655, ENSG00000151327, SEC23A, SEC23A-AS1, FBXO33, LOC105370460, SAV1, ENSG00000289866, NIN, TMX1, BMP4, CGRRF1,
SAMD4A, FBXO34, FBXO34-AS1, PELI2, AL138995.1, AP5M1, EXOC5, NAA30, RTN1, DHRS7, SIX1, PPP2R5E, ENSG00000261242, SYNE2, HSPA2-AS1, HSPA2, CHURC1-FNTB, CHURC1, PIGH, ZFP36L1, ACOT2, ENSG00000289340, AF111167.1, AHSA1, FLRT2,
FLRT2-AS1, LINC00642, ENSG00000287663, ITPK1, LYSET, MOAP1, ENSG00000259066, BCL11B, EML1, ENSG00000258982, WARS1, MOK, LINC02691, SIVA1, ENSG00000279495, TEDC1, HERC2P2, GABRA5, ARHGAP11B-DT, ARHGAP11B, KATNBL1, EMC4, CDIN1, LINC01852, FSIP1,
LOC105370941, EIF2AK4, KNL1, RHOV, ENSG00000274798, EHD4, PLA2G4E-AS1, HAUS2, LRRC57, ENSG00000285942, TUBGCP4, ZSCAN29, WDR76, ENSG00000259595, SPG11, LOC105370802, FBN1, DMXL2, SCG3, GNB5, ENSG00000259577, POLR2M, ANXA2, VPS13C, ENSG00000259251,
RPS27L, CIAO2A, TRIP4, PIF1, DENND4A, TIPIN, SMAD6, AAGAB, IQCH, SKOR1-AS1, KIF23-AS1, KIF23, LRRC49, SCAMP5, PPCDC, TBC1D2B, SH2D7, IDH3A, MTHFS, AC015871.7, LOC128071545, EFL1, HOMER2, WDR73, NMB

Transcription factor: MYCN (MYCN proto-oncogene, bHLH transcription factor)
